Lissencephaly X-linked
Homo sapiens, Enrichr library Rare Diseases AutoRIF ARCHS4 Predictions

Set type: genes associated with a disease
Resource: https://amp.pharm.mssm.edu/geneshot/

Genes (200):
SCN2A, ATP9A, RTN1, RAB3C, BEX1, SRCIN1, STMN3, DPYSL5, ELAVL4, CELSR3, NAPB, MLLT11, MAP1A, FAM219A, TAFA5, MAPK8IP2, SPTAN1, KIF5A, OLFM1, SCD5, LY6H, MARCKSL1, NYAP1, MPP2, PPFIA3,
CLSTN3, RBFOX2, RAB3A, ATCAY, CTNND2, L1CAM, ADCY1, FXYD6, RUSC2, NMNAT2, GPRIN1, CRMP1, SYP, NRXN1, PRRT2, STOX2, TUBB2A, FNBP1L, PRR36, TCAF1, SV2A, PCBP4, MAPRE3, USP11, KALRN,
ANK2, MAGED4B, ADGRL1, KIF1B, CTIF, TTC3, INA, DNAJC6, ARNT2, SCRN1, NACAD, PNMA8A, YWHAG, RTN3, MAPK8IP1, STXBP1, PPP2R5B, DLG4, KIF3C, CORO2B, APBB1, TUBB2B, MAP2, KIF21A, C14orf132,
PODXL2, APBA1, ARHGEF9, TMEM59L, PRRC2B, MAPT, KCNQ2, PNMA1, MAGED1, NDFIP1, UCHL1, MEGF8, NFASC, UNC13A, FEZ1, SLC22A17, PREPL, TUBA1A, KIF5C, KLC1, NEO1, MEIS3, PDZD4, GNAS, ATP6V0A1,
PFN2, TAGLN3, POU3F3, CTNNA2, MAP6, CADM4, FAM168A, BRSK1, ST8SIA2, DBN1, CLASP2, RAB6B, RUFY3, SNAP91, RTN4, ATAT1, BMERB1, ARHGAP33, DPYSL4, FAM131B, TSPAN7, RP3-403A15.5, DIRAS1, ADGRB2, SULT4A1,
CDK5R1, ENO2, PTPRN2, TNPO2, STMN2, APLP1, KIF3A, MATCAP1, PNMA2, CELF3, NREP, USP22, REEP2, DCLK1, SYT11, TUBB3, MAPK10, GNAO1, SCN3B, NSG2, AKAP6, CADPS, NCAM1, ELAVL3, NOVA1,
STMN4, FAM171A2, GAP43, NRCAM, CDK5R2, B4GALNT4, CELF5, BSN, MAP1B, SEPTIN3, SYT1, SLC8A2, CADM3, NDRG4, CLIP3, PTPRD, PALM, DNM1, APBA2, PTPN5, GDI1, LMTK3, MAP4, EPB41L1, ARHGAP21,
PAK3, PCSK1N, PTPRS, AGAP1, B3GAT1, TMOD2, RIMS3, WASF1, DCTN1, BRSK2, MAST1, DYNC1H1, SCAMP5, DOCK3, NGRN, NRXN2, DPYSL3, ATP1A3, CSRNP3, MGAT5B, KIF1A, KLC2, NLGN2, SEZ6L2, B4GAT1
